# Son

Organism: Mus musculus
Source: miEAA, NPInter mature

microRNAs (16):
mmu-miR-182-5p, mmu-miR-194-5p, mmu-miR-328-3p, mmu-miR-128-3p, mmu-miR-6395, mmu-miR-144-3p, mmu-miR-199b-5p, mmu-miR-876-5p, mmu-miR-6367, mmu-miR-19a-3p, mmu-miR-199a-5p, mmu-miR-6539, mmu-miR-6394, mmu-miR-351-5p, mmu-miR-1928, mmu-miR-31-5p
